# positive regulation of synapse structural plasticity

Organism: Mus musculus
Source: Gene Ontology annotations
Aspect: biological process
Evidence codes: IEA electronic annotation; IMP mutant phenotype; ISO sequence orthology; ISS sequence or structural similarity

Any process that activates, maintains or increases the frequency, rate or extent of synaptic structural plasticity.

Genes annotated directly (4):
- Camk1 (calcium/calmodulin-dependent protein kinase I): involved in, ISS; IEA; ISO
- Frmpd4 (FERM and PDZ domain containing 4): involved in, ISS; ISO
- Cdc42 (cell division cycle 42): involved in, ISO
- Shank3 (SH3 and multiple ankyrin repeat domains 3): involved in, IMP PMID:21167025

Identifier: GO:0051835
Synonyms: up regulation of synapse structural plasticity; up-regulation of synapse structural plasticity; upregulation of synapse structural plasticity
Parent terms: is a positive regulation of cellular component organization; is a regulation of synapse structural plasticity
